Organism: Drosophila melanogaster
Source: Alliance of Genome Resources curated wild-type expression

Genes expressed here (11):
- en (engrailed): (embryonic stage 14, in situ reporter) PMID:18296030; (late extended germ band stage, in situ reporter) PMID:18296030; 8 more
- moody (moody): (embryonic stage 16, RNA in situ) PMID:18296030; (embryonic stage 14, RNA in situ) PMID:18296030; 2 more
- svp (seven up): (embryonic stage 14, in situ reporter) PMID:18296030; (embryonic stage 15, in situ reporter) PMID:18296030; 2 more
- Ntan1 (N-terminal amidohydrolase 1): (embryonic stage 14, in situ reporter) PMID:18296030; (embryonic stage 15, in situ reporter) PMID:18296030; 1 more
- zfh1 (Zn finger homeodomain 1): (embryonic stage 13, immunohistochemistry) PMID:18296030; (embryonic stage 16, immunohistochemistry) PMID:18296030; 2 more
- nrv2 (nervana 2): (embryonic stage 16, in situ reporter) PMID:18296030
- fz3 (frizzled 3): (embryonic stage 16, in situ reporter) PMID:18296030; (embryonic stage 13, in situ reporter) PMID:18296030; 2 more
- cas (castor): (embryonic stage 14, immunohistochemistry) PMID:18296030; (embryonic stage 13, immunohistochemistry) PMID:18296030; 2 more
- ftz (fushi tarazu): (early extended germ band stage, in situ reporter) PMID:18296030; (embryonic stage 15, in situ reporter) PMID:18296030; 11 more
- H15 (H15): (embryonic stage 15, in situ reporter) PMID:18296030; (embryonic stage 12, in situ reporter) PMID:18296030; 5 more
- CG3168 (uncharacterized protein): (embryonic stage 15, RNA in situ) PMID:18296030; (embryonic stage 16, RNA in situ) PMID:18296030; 1 more

Structure: dorsal channel glial cell
Surface-associated, channel glial cell that lies at the dorsal-end of the channel above the neuropil. The cells send processes ventrally along the channel, while receiving processes from the A-SPG cells. There are two dorsal channel glial cells per hemisegment and their processes form, along with processes from the ventral channel glia, a sheath structure that covers the inner surface of the dorsoventral channel. It develops from neuroblast NB7-4 (Beckervordersandforth et al., 2008).
Identifier: FBbt:00001292
Synonyms: D-CG
Parent terms: is a larval channel glial cell
